Organism: Danio rerio
Source: FishEnrichr library GO Biological Process 2018
Set type: genes annotated to a Gene Ontology biological process

Genes (53):
arl1, arl3b, arl3l1, arl3l2, arl6, arl8, atg9a, atg9b, atp6ap1b, copa, epb41l5, LOC100331508, rab11a, rab11al, rab1aa, rab1ab, rab1ba, rab1bb, rab22a, rab33a, rab34a, rab34b, rab35a, rab35b, rab43,
rab44, rabgap1, septin4a, septin5a, septin5b, septin7a, septin7b, si:ch211-239f4, si:ch211-282j17, si:dkey-201l21, stx5al, stx8, tbc1d10c, tbc1d12a, tbc1d12b, tbc1d22a, tbc1d22b, tbc1d9b, tbck, tm9sf1, tm9sf2, tm9sf3, tmed10, tmed1a, tmed1b,
zfyve16, zgc:162171, zgc:171927

Set: stx7l
